Organism: Macaca mulatta
Source: Gene Ontology annotations
Aspect: biological process
Evidence codes: IEA electronic annotation

Genes annotated directly (1):
- EP300 (E1A binding protein p300): involved in, IEA

Further genes annotated to more specific terms (7):
GRIN2B, HTR1A, TAAR4, HTR2C, MDK, DEAF1, MAPK8IP2

GO term: behavioral defense response
A behavioral response seeking to protect an organism from an perceived external threat to that organism.
Identifier: GO:0002209
Synonyms: behavioural defense response
Parent terms: is a defense response; is a behavior
Child terms with annotated genes: behavioral fear response (7)
